GO term: regulation of stem cell population maintenance
Species: Xenopus laevis
Database: Gene Ontology annotations
Description: Any process that modulates the frequency, rate or extent of stem cell population maintenance.
Identifier: GO:2000036
Parent terms: is a regulation of developmental process; is a regulation of multicellular organismal process
Regulates: regulates stem cell population maintenance
Child terms with annotated genes: negative regulation of stem cell population maintenance (1)
Aspect: biological process
Evidence codes: IEA electronic annotation; ISS sequence or structural similarity

Genes annotated directly (5):
- cnot2.S (CCR4-NOT transcription complex subunit 2 S homeolog): acts upstream of or within, IEA
- cnot3.S (CCR4-NOT transcription complex subunit 3 S homeolog): acts upstream of or within, IEA
- cnot3.L (CCR4-NOT transcription complex subunit 3 L homeolog): acts upstream of or within, IEA
- elavl1.L (ELAV like RNA binding protein 1 L homeolog): acts upstream of or within, ISS
- elavl1.S (ELAV like RNA binding protein 1 S homeolog): acts upstream of or within, ISS

Further genes annotated to more specific terms (1):
loxl2.L
